Organism: Danio rerio
Source: Gene Ontology annotations
Aspect: molecular function
Evidence codes: IBA biological aspect of ancestor; IEA electronic annotation

Genes annotated directly (5):
- ptrhd1: enables, IEA
- mrpl58 (mitochondrial ribosomal protein L58): enables, IEA; IBA
- si:dkey-19e4.5 (si:dkey-19e4.5): enables, IEA; IBA
- ptrh2: enables, IEA
- ptrh1: enables, IEA

GO term: peptidyl-tRNA hydrolase activity
Catalysis of the reaction: an N-acyl-L-alpha-aminoacyl-tRNA + H2O = an N-acyl-L-amino acid + a tRNA + H+.
Identifier: GO:0004045
Synonyms: aminoacyl-tRNA hydrolase reaction
Parent terms: is a carboxylic ester hydrolase activity; is a catalytic activity, acting on a tRNA
